Organism: Sus scrofa
Source: Gene Ontology annotations
Aspect: molecular function
Evidence codes: IEA electronic annotation

Genes annotated directly (1):
- IL23R: contributes to, IEA

GO term: interleukin-23 receptor activity
Combining with interleukin-23 and transmitting the signal from one side of the membrane to the other to initiate a change in cell activity.
Identifier: GO:0042020
Synonyms: IL-23 receptor activity; IL-23R
Parent terms: is a cytokine receptor activity
